microRNA set: NONHSAG000939
Species: Homo sapiens
Database: miEAA, NPInter precursor

microRNAs (1):
- hsa-mir-29c
